# Carnitine Palmitoyl Transferase Deficiency II

Organism: Rattus norvegicus
Source: PathWhiz, Enrichment Map gene sets
Note: members projected from human orthologs

Genes (14):
- Acaa2 (acetyl-CoA acyltransferase 2)
- Acadl (acyl-CoA dehydrogenase, long chain)
- Acadm (acyl-CoA dehydrogenase medium chain)
- Acads (acyl-CoA dehydrogenase short chain)
- Acadsb (acyl-CoA dehydrogenase, short/branched chain)
- Acadvl (acyl-CoA dehydrogenase, very long chain)
- Acat1 (acetyl-CoA acetyltransferase 1)
- Acsl1 (acyl-CoA synthetase long-chain family member 1)
- Cpt1a (carnitine palmitoyltransferase 1A)
- Cpt2 (carnitine palmitoyltransferase 2)
- Echs1 (enoyl-CoA hydratase, short chain 1)
- Gcdh (glutaryl-CoA dehydrogenase)
- Hadha (hydroxyacyl-CoA dehydrogenase trifunctional multienzyme complex subunit alpha)
- Hadhb (hydroxyacyl-CoA dehydrogenase trifunctional multienzyme complex subunit beta)

Identifier: PW000517
